# NAC2 (AT5G04410) (part 1 of 3)

Organism: Arabidopsis thaliana
Source: AGRIS AtRegNet

DAP-seq targets, PMID 27203113 (7462):
AT3G45577, AT2G06910, AT2G19610, AT1G62120, AT1G17620, AT1G06020, MYB112, PP2C5, AT2G29930, AT4G11690, UGT84B1, PLP6, AT3G45880, IDD5, NAC014, GRL, AT1G21010, ERL1, AT1G80150, CSD2, CRK38, AT3G04700, AT1G26690, AT3G20220, SPT,
AT3G22968, YSL7, SHV2, AT4G19770, AT5G66310, AT5G60060, AT4G08108, AT2G30090, AT1G49730, AT5G51110, CESA1, AT3G19010, AT4G22460, AT1G15560, AT5G54145, AT5G52490, AT3G19120, MEE34, AT2G24370, AT4G27435, AT5G47550, AT3G28193, GLN1;5, AT4G04690, NTL,
AT4G24100, AT4G19220, OVA6, CINV2, AT1G29020, CYP76C3, AT3G19508, AT5G12070, AT1G48780, AT3G45560, AT3G11680, PP2-A11, AT2G21680, GulLO7, UMAMIT11, AT3G30110, RALF1, AT3G42430, UVH3, AT5G31122, AT5G17720, PUM17, NAT7, VPS34, AT1G20795,
RLP47, AT1G10890, AT3G21120, ECA2, AT3G58830, AT5G40060, ATPMEPCRD, ACS4, AT4G10480, AT3G27150, TAF11, AT4G07810, MYB31, HSP90.1, AT3G04960, AT3G46360, TUA5, SPIK, AT5G27900, AT5G38130, BLH4, AT2G27770, TPX2, AT1G27595, AT1G16858,
AT2G37800, AT4G16095, AT5G18130, AT1G49050, AT3G44796, AT5G55660, AT2G43261, AT5G34865, SDF2, AT1G65342, AT3G46650, AT3G49480, AT1G02670, ERD1, AT1G62160, AT2G48020, AT1G73875, IBR1, AT3G04780, AT1G32460, KMS2, AT3G14970, AT2G42900, OFP11, AT4G01670,
XTH13, PHO1;H1, SAP7, UGT76E1, HB40, FAD2, AT5G52270, AT3G50230, AT3G16680, AT4G25940, AT3G01750, KT5, AT1G69110, AT5G57670, AT5G28776, MIR863, AT3G14780, AT5G28865, AT1G01390, AT2G17170, KUP5, AT1G19086, AT4G21250, AT5G47060, AT1G15680,
PSBO1, AT2G38300, AGL39, SUC2, AT1G49290, STP11, AT3G04760, AT4G09100, AT1G02405, UGT71B8, AT2G42300, AT2G05760, AT4G36520, AT2G23700, MYB93, PLL3, AT1G11770, AT4G06670, EXPA2, GATA20, AT4G26470, AT3G22800, AT5G39520, AT1G36927, AT5G45850,
XGD1, ILR1, AT5G42930, AT2G19420, GT2, AT1G48830, RPT5A, AT5G61710, ALA2, PUP1, OPT9, AT5G51530, NAC015, AT5G63690, YUC9, TUB1, scpl3, AT5G36210, GOX2, AT2G18721, CYP86C3, AT3G29572, SPP, FLS2, ANX2,
AT1G43040, AT4G05340, AT5G11140, YSL2, AT4G15860, KINESIN-13A, AT1G43910, AT3G44264, ACS11, AT1G62301, AT3G05460, SAUR9, AT1G33820, AT3G11673, AT2G32730, AT3G46170, AT3G03970, AT4G02740, AT2G42480, AT1G72430, HTH, AT5G23490, AT5G35805, LYK4, AT3G48275,
ATCHX1, AT3G57970, ABCB13, SAL2, AT1G32780, AT5G48710, NPC4, AT1G66235, PSAT, ILL5, AT3G49340, AT5G59540, AT1G17960, AT3G10430, NAC011, MSRB5, AT2G15670, AT1G58643, FEZ, AT4G16790, AT4G19110, AT2G35430, AT4G27190, AT5G17340, AT2G41445,
DGK4, RBOH F, GSTF4, PEX11C, SCRL1, SVL2, AT4G19420, AT2G33300, AT5G57210, AT4G16720, AT1G58245, AT5G35603, AT5G47030, HCF173, TLP-3, AT5G45990, AT2G44360, PCAP1, AT5G41140, AT1G26500, AT1G60110, AT5G57820, AT5G39000, AT4G15050, AT5G04700,
AT2G05060, AT4G29120, AT1G49850, PRMT10, AMT1;1, AT1G67856, AT1G06135, AT2G30710, AT5G33370, ABCA7, AT5G42490, NBR1, AT5G64230, UGT76E2, BI1, AT3G42390, ARF16, AT5G18525, PMT2, CAP1, BLH3, HSFC1, AT1G15970, RUXF, ROP1,
DTX1, MAB1, AT4G15740, AT5G17760, AT5G01720, EDM2, AT1G67855, AT3G22133, AT2G39855, AT2G34200, ACS1, AT4G35220, AT1G56720, SRO3, TPX1, AT4G10613, AT3G21338, AT4G16810, IRX12, MYB101, AT2G28590, CSLE1, XTH15, AT3G42179, GATA9,
AT2G28270, EP1, AT5G57480, CYP71B36, AT3G60960, AT5G21125, AT4G22440, BGAL4, UNE17, AT2G30550, RLP30, TIP2, TIM17-1, AT2G04820, AT1G61090, AT5G62065, AT5G40690, PLL4, AT3G58920, MAP1D, AT1G78720, ERF73, AT5G14602, chx28, AT4G26450,
AT4G06646, AT5G03130, sks12, PLIM2c, PLDEPSILON, AT3G58270, AT5G41490, AT4G13440, AT1G33550, CPK31, AT2G42990, AT2G29150, AT4G18540, AT2G24760, AT1G05020, AT2G14640, AT3G30160, CXXS1, AT5G25340, BAP2, AT5G49780, WNK9, RTFL11, BUD2, AT3G44810,
AT5G56880, MIR172d, DEG3, GSO1, AT2G40390, DCP5, AT4G33565, PKS1, AT1G23710, SAUR26, AT1G70390, GSTU24, AT1G51870, TPR4, AT5G50190, ASE3, PEX5, AT1G04150, AT1G74470, GPAT7, PID, AT1G11572, AT2G15170, AT5G02180, AT1G77570,
CYP82C2, AT4G08262, AT4G25300, AT3G48760, AT2G35470, HOG1, AT1G17270, AT2G33430, AT3G31950, AT3G09550, AT4G10430, AT1G70750, AT5G56830, AT1G72780, AT3G14452, CCD7, AT1G33530, AT1G55450, SHT, CYP71B11, AT1G21990, AT3G02810, WOX2, SCL13, AT1G33710,
XSP1, MBF1C, CR4, AT5G53240, CYP71B7, AT1G54010, PBC1, AT4G24320, ACS7, AT1G61770, AT5G37490, RGF2, AT3G43170, AT1G25370, DGL, UBC29, SCPL34, BNQ2, CYP735A1, ILA, AT4G25580, AT3G01190, AT1G61095, MIR822, AT4G27052,
bZIP3, ECP63, CHAT, AT1G51050, AT3G42792, AT5G65300, AT3G44605, AT1G51802, AT4G40000, AT3G21670, AT1G49450, AT3G21340, RUL1, ABO5, TRM26, AT3G06640, AT5G14080, AT4G04290, AT2G26692, UMAMIT25, DPL1, AT5G63087, AT3G05130, ARK2, NAC065,
AT3G28770, AT5G25850, PUB45, AT2G39960, RPT4A, AT5G04550, AT1G63340, GCD1, MYB86, FLA2, AT4G10300, AT2G46600, CYP81D6, MBD7, AT5G19485, AT5G47530, AT2G18200, MYB83, MIR397a, AOC1, AT1G55240, HKL3, AT4G38950, AT1G17540, ABCG16,
AT1G27170, OPT5, FAS1, IGMT5, AT4G17470, AT5G51320, NAC052, AT5G43175, LOX5, AT3G24615, NAP, AT1G48150, AT3G45710, PP2-B11, AT1G32090, PHT1;6, PES2, AT4G19410, AT1G51620, AT3G59068, AT3G58250, AT1G51805, AT5G12890, AT4G00342, AT3G54000,
AT1G56400, AT3G29830, AT1G30190, GNA1, AT3G13820, AT5G50460, AT1G31490, AT5G13548, ARO1, RGF9, RD22, AT1G22750, PFA-DSP2, AT4G38940, AT1G50780, AT2G03650, ETP2, AT3G53960, AT5G23110, AT3G59695, emb2742, AT3G43820, AT1G48810, AT1G55230, AT5G01380,
AT4G02655, IGMT4, PI-4KBETA2, AT1G48980, AT4G16451, AT5G26582, AT4G04980, AT2G03230, DEG11, AT1G64920, AT2G29590, AT5G38340, ABCG33, ACA9, MYB120, AT5G25420, AT3G42780, AT5G22870, MLO15, PKT4, AT5G16890, AT2G32020, AT1G48598, ATTPPA, RTFL18,
AT5G67540, AT4G16680, AT1G53790, GSTU25, AT2G21210, UGT73C2, AT2G12380, PGSIP8, CAX4, AT1G23040, CYP96A2, AT3G29340, AT3G17340, AT3G20300, AT2G37660, AT2G29040, AT1G15920, AT3G21010, AT3G09340, ELP1, AT3G13630, AT5G27870, KCS18, AT4G33860, PLC1,
AT4G10400, AT1G47310, AT3G22560, AT1G07747, GSTF12, AT5G58640, AT1G49015, ABI1, AGL6, AT3G47150, AT1G43000, MET18, AT1G30945, NAC044, LHCB3, AT1G21529, AT5G44440, AT5G62860, UMAMIT13, RBL4, AT5G11840, AT4G34419, AT5G56560, AT1G21260, AT3G30145,
SDN3, FUT4, PHT3;2, AT1G17430, AT1G21790, AT5G28931, AT4G08485, PECT1, AT2G13230, scpl28, SK15, bHLH39, AT4G33230, AT1G29715, CLE12, AT3G57580, AT2G15250, PAP13, HB53, AT5G51250, SRG1, AT1G67850, AT5G53260, UBQ12, WNK1,
AT1G45063, CRTISO, AT3G26580, AT1G19810, MYB19, AT5G56040, E13L3, AT3G30813, GLIP4, AT4G10370, BZO1, MES9, DLAH, CYP96A14P, PGSIP3, AT1G51790, AT5G37760, CYP71B37, AT3G44713, AT4G28430, AT1G04910, AT3G15720, NAC077, CYP71B8, HSP60,
AT1G33835, FKBP53, URH2, AT3G49890, AT5G05720, EMB1030, AT1G29475, AT4G18425, PTAC16, ARF9, bZIP1, ATPP2-B3, AT1G11803, AT1G78330, AT3G42570, AT3G02480, AT1G46984, CYP88A3, AT5G21080, AT5G39790, AT1G23510, AT5G15140, AT2G28010, AT4G21630, AT3G53040,
AGL105, AT4G37860, AT1G14200, RPL23AA, RRF, AT2G16310, ERO1, AT3G43220, AT5G31702, AT5G57080, PMT6, AT1G09390, RLP55, AT4G19006, AT4G22580, AT1G61650, THI1, AT1G01130, FRS5, AT2G24800, AT3G15040, AT4G31890, AT4G18000, AT2G36650, AT4G14530,
AT3G54802, AT2G13706, ROPGEF4, ZF14, ABCC2, CRY2, PUM8, scpl38, AT2G27270, AT1G62420, APS2, UMAMIT41, AT5G39473, PME61, GLIP3, AT4G30250, AT5G41530, AT4G17210, IDD2, AT2G03460, AT3G23270, AT3G53250, AT4G29700, AT3G26960, SPS3F,
AT2G17710, AT2G25330, ACX1, AT5G24100, AT3G26390, PELPK2, GGP3, UBP14, ABCG19, WHY1, AT4G34480, AT3G09570, AT2G25790, RPN10, AT5G58830, AT3G20990, AT3G13825, LUL2, BGLU15, AT3G18170, SVL5, AT4G05240, AT3G29800, AGL93, SCRL6,
AT2G23110, LCV3, AT5G34841, PBA1, AT3G55720, AT2G43470, AT4G39830, AT4G22305, AT3G60470, SQE2, AT4G13490, CPK34, AT5G44417, AT5G48900, AT5G65950, MIR162b, AT2G16760, AT4G21720, PUP6, SEF, AT5G63941, AT3G13590, AT5G44375, XRCC2, XTH21,
AT5G59845, AT1G48530, LOX1, MYB60, AT3G32387, AT4G00270, AT5G18160, CHR5, AOX1C, BBX9, AT3G53330, AT3G51325, AT1G11390, AT3G23530, FRB1, NPY5, AT5G51730, AT5G39630, AT5G10620, BEE1, AT3G62850, AT2G01667, VAG2, AT3G04840, AT4G22380,
AT4G33810, AT2G15128, AT3G11280, AT2G31990, TIM50, CSLG2, SCP2, STP4, AT4G04423, AT2G45840, AT1G64560, OCT5, HSD5, AT4G31320, AT3G13432, AT1G30790, 3xHMG-box2, MYR1, AT1G27690, LOG3, NF-YA8, AT1G78230, AT5G29060, AT1G26420, scpl20,
RIC1, AT4G05071, GXMT1, AT4G31080, AT1G16750, PLAT3, AT4G10140, LCBK2, AT1G49390, VTE5, UBC33, BET9, AT4G08071, LCR17, LRX1, CLPB2, RH8, AT4G16855, AT4G36170, MLO13, ASHR2, AT1G11482, AT1G49870, AT5G14020, TRM23,
BST1, AT5G26114, AT1G02470, AT4G21215, MYB114, AT1G19560, ALPHA-SNAP1, AT2G36792, AT5G11730, AT2G16220, HVA22G, AT5G16240, AT3G46500, AT1G30880, EMB2271, GDC1, HSFA6A, ATG18G, AT3G16600, AT3G32966, AT1G03830, SNRK2.3, AT5G35111, AT4G34380, AT1G11690,
AT1G54220, SAUR36, AT2G44930, HOL2, SUS4, AT4G02800, AT3G47540, AT2G30560, AT3G26820, ABCC15, AT1G29660, SYP73, AT2G26730, AT5G22210, TRE1, MIR166b, AT5G67090, XTH28, AT2G19410, AT1G28180, AT4G09950, WRKY25, AT2G04070, AT4G09455, GolS6,
AT1G52857, AGL82, AT5G20370, AT5G61680, AT5G26100, BAM3, AT2G24545, CRF7, AT5G59305, AT2G45290, AT3G53402, AT3G23255, RLP20, AT1G08890, AT2G05590, GSTF7, AT5G25430, AT5G16453, AT4G04460, KAT1, AT5G28605, BON1, AT4G22490, AT3G18535, AT1G05030,
AT4G18330, EXPB2, PAA2, AT5G02140, AT1G20240, AT3G25260, NAC058, AT3G58300, PAF1, AT4G24480, AT5G26330, GNL1, AT5G40450, ATG2, HVA22J, AT5G05280, LON4, AT1G55035, WRKY45, AT5G18840, AT1G15850, RHS6, AT3G45120, ENODL9, ATXR6,
AT5G53220, AT1G35790, AT5G55150, AT3G51870, AT2G19825, AHL1, AT1G60783, AT5G18980, AT4G13262, AT3G13898, DEL2, AT1G70180, AT5G55056, FUC95A, CYP71B25, AT3G01890, AT2G17630, KOR2, TRX5, CYP707A3, CHX25, AT1G28100, AT5G55510, AT3G52500, GA20OX2,
GEX1, AT3G61111, CNGC19, PAE1, AT5G65305, AT4G31510, AT2G11820, AT1G13640, HO3, AT5G44065, AT4G08280, AT1G80960, PRK2A, AT1G23830, CRK8, APRR2, MET1, AT5G03880, RPS4, AT1G18490, AT3G56180, AT3G19390, AT4G35110, LPR1, AT3G10320,
AT1G24650, AT5G38570, BCA4, AT5G12300, AT1G31530, CYP71B21, AT3G45680, PDE247, AT4G34170, UBP18, CYP89A3, AT5G28525, COBL11, ABCD1, SK42, AT1G09890, RWA4, EDA24, AT2G17010, BCAT-1, NRT1.6, AT1G29450, CXIP1, cycp3;1, ICK3,
UBC9, AGL18, AT3G59170, ACBP1, AT2G17210, AT2G32550, AT3G47180, PHOT1, CYP94B1, AT5G44410, ZIP7, AT1G62510, AT2G22360, AT1G48610, HB28, AT1G29010, NAC017, AT1G78400, ACS5, AT3G56080, AT2G03550, AT1G07160, AT1G52210, BGAL15, AT2G14500,
RBL1, AT3G29710, TPPD, AT4G29450, CIPK4, AT2G28060, PUP5, AT1G05040, UMAMIT47, AT1G49350, AT4G27640, AT1G62320, 4CL8, CRK31, AT2G04290, MIM, AT4G32800, PFA-DSP3, emb2444, AT2G05960, AT4G14250, AT1G76280, AT1G72100, AFB5, XYL4,
AT2G34030, AAP7, AT1G44510, AT1G49832, BG3, EDA5, AT1G69526, DOGT1, AGC1.7, AT2G31460, AT3G18957, AT1G33100, 3xHMG-box1, AT5G20430, AT1G63750, GLR3.4, PIP2E, AT1G44160, CYP96A3, RLP7, MCM5, AT1G58007, AT3G10680, HK2, AT5G40050,
AT1G71680, MYB17, AT3G14475, PAG1, ATL43, CYP81G1, RLP12, AT1G60520, AT4G05160, AT1G80380, ELC-Like, UGT84B2, AT5G46460, ABCB5, AT1G79190, AT1G50130, AT1G24230, ZF2, AT1G33925, AT1G52910, AT2G35900, AT3G23060, AT1G69730, LigB, AT5G57000,
SBP1, AT5G46600, COL1, SCRL23, AT2G45730, AT5G27889, AT3G45730, AT5G32850, AT5G42460, AT2G46550, AT5G25305, AT1G19835, AT1G53120, U6acat, AT1G06148, AT2G10660, AT1G33000, AT3G19480, AT1G19410, AT1G70550, AT2G42470, AT3G20975, CLE1, AT2G03130, AT5G47190,
AT4G33150, AMR1, ZFP3, NCED4, AT4G06674, AT5G17500, AT1G06330, AT1G70200, ELP, AT1G17410, AT3G16175, PRK5, AT4G19980, SEOa, HAM3, XTH2, AT1G72620, CBL9, AT5G10760, AT5G34867, AT1G05320, AT1G30910, AT2G04795, AT5G38396, AT1G49110,
AT3G49055, BOA, AT1G11860, AT3G22970, CAT7, UMAMIT12, VND1, AT4G06565, AT1G20810, AT5G09876, IDD14, AT5G54240, AT2G25565, AT3G13680, AT2G40710, AT1G66920, AT5G42950, PREP1, AT1G76940, MAC5C, AT3G42386, AT3G44117, AT1G25300, ADC2, AT5G41761,
AT1G58410, AT2G29370, AT5G48650, AT4G19460, CEN2, AT4G18180, AT1G14686, AT1G24580, AT3G07640, AT4G00940, AT2G23755, AT4G18450, RPP13, EER4, MCA2, AT5G36260, EXPA17, AT1G14250, AT3G27328, AT1G69190, AT3G08740, AT3G44410, AT4G28990, UGT73B3, AT1G22230,
AT3G06390, AT5G10110, VPS2.3, AT4G35589, CASP2, AT2G04810, AT2G18890, emb2204, AT1G46912, GH3.17, IAA7, AT1G64330, AT3G03060, AT4G04170, RLK1, AT2G29010, AT3G60560, OCT3, AT4G32510, AT3G24255, AT1G21340, PUP19, AT4G04313, AT2G39360, UBC5,
AT4G31180, NAC048, AT3G30733, AT1G23390, AT3G57570, AT4G10910, AT2G41930, EXPA9, AT1G36732, AT5G02450, ESK1, HTB2, CYP71B30P, PIRL2, MAP65-1, AT5G53635, SLAH1, AT1G78450, AT1G17340, AT1G33420, AT5G53030, RUG3, AT3G63360, AT5G42010, IAA32,
DDI1, AT1G07400, OPT8, AT4G11300, GH9B17, DAU1, PANC, AT1G69580, AGL78, AT2G04150, AT5G37000, AT5G40720, OFP1, IAA15, AT2G04580, AT2G27130, AT2G18480, PIN6, FH8, AT2G42290, TBL19, AT3G47040, AT3G55810, AT3G46570, AT4G11400,
AT1G02136, APRR4, AT5G15120, AT5G37220, PRA1.F1, AT2G25185, UMAMIT8, AT3G58310, AT3G45480, AT1G10720, AT2G28090, AT1G74940, AT5G24040, SBE2.2, AT5G33441, AT5G22310, MYR2, AT2G34610, AT1G62225, AT5G38344, AT2G44370, WAT1, AT3G12210, UBP11, STP6,
HBI1, AT3G18720, COBL1, AT3G28980, sks4, AT1G23810, AT3G50810, AT5G06470, AT4G11580, RAB7B, AT5G25750, AT4G01610, AT5G23413, AT2G22790, GLR2.6, AT1G37113, TT10, AT4G33490, PHT4;1, AT1G60590, AT3G58720, AT3G20700, RBP-DR1, AT1G54095, AT3G31430,
AT5G23180, AT1G26680, AT1G32700, AT3G29560, VSR1, CYP702A2, AT5G04680, AT1G25375, cdc2cAt, CINV1, LOX4, AT1G09880, AT1G77010, AT2G23808, AT3G46840, AT2G45120, AT3G43850, AT4G22190, AT4G24820, AT2G31580, AT5G38700, AT2G32150, AT2G27180, AT4G08090, EDA12,
AT4G20820, VTC5, AT1G67390, AT3G58400, BRL3, AT4G16190, CPZ, AOX1A, AT4G39530, AT1G80430, PRK3, AT1G60130, AT3G23480, AT4G35025, AT3G16560, AT1G60340, AT1G61170, AT5G10730, SRC2, AT5G06800, AT4G20040, CRK2, CYP76C6, PDK, AT1G70120,
AT3G28560, REM22, XTH12, RAT5, AT4G06570, AT4G06658, AT5G10160, AT4G37250, AT2G18810, ABCB7, AT1G52315, AT3G51360, HMA3, AT3G53980, NBP35, AT4G02100, AT4G20190, UGT73C7, AT4G31660, GRF5, AT1G21925, AT1G07190, MYB305, AT5G59110, MIR858a,
AT4G30180, AT3G29727, TRM3, AT3G30841, IDD4, AT2G16730, AT3G04715, bHLH071, AT2G04900, AT2G24420, ABCG4, AT1G66720, AT1G56030, AT2G38240, UBC10, AT3G44215, AT1G73340, AT2G42450, AT4G12334, AT4G19620, AT1G01180, FBA8, AT2G19530, ABCC1, AT3G11490,
AT4G23580, AT2G28085, AT4G00895, CYP705A12, FUR1, AT2G34820, AT1G48510, AT5G14130, AT4G06550, PSD3, SDR1, AT2G04066, AT4G01533, ABCG29, LHT2, p24delta5, AT1G54640, AT5G11480, TPS4, AT2G33370, AT5G45275, AT5G06970, IBR5, AT5G09210, AT1G64385,
AT3G51890, AT3G44510, AT1G72730, AT1G58090, NEF1, PUM21, AT2G24310, C4H, LPR2, AT3G24460, CRK32, DIR6, AT1G61270, NAMT1, AT2G28970, WPP3, AT3G24450, TOM22-V, AT5G06730, AT5G39390, ABCG28, AT4G15060, AT5G41110, AT1G49405, WRKY21,
WRKY20, AT4G38410, AT1G48080, AT1G63870, AT3G49190, ZAT11, SAUR20, AT5G54930, AT5G58750, TOR, AT2G28430, AT1G63520, AT5G30450, NDA2, SBT4.13, CSLA02, ARAC5, AT3G51280, AT1G67000, AT4G14310, IDL1, CEL5, EULS3, AT2G14830, AT2G22530,
AGC2-1, MT2B, YUC5, MYB20, RLM1, AT1G63540, NAC007, SRF4, SK5, AT3G52460, AT5G26080, AtIPCS1, AT1G56130, AT1G02540, AT3G04540, AT1G32030, NHX6, AT3G10540, AT3G57370, IBH1, AT1G01150, AT1G27260, AT5G61720, AT4G02465, JAZ5,
BR6OX2, AT4G22730, AT4G33840, SOT12, AT5G57060, CYP709B2, AT4G08949, AT3G23172, PP2-B5, AT5G03900, AT3G29725, AT5G02340, AT5G39785, AT1G26270, NET4A, TBL25, AT4G39110, AT1G15180, AT5G09280, AT1G27285, SK21, bZIP70, AT2G46190, AT3G49950, AT5G56200,
MYB74, CYP71B13, COP1, AT3G56350, AT3G18180, CYP709B1, AT4G25320, AT3G17570, CYP76C1, AT3G20360, AT5G61260, AT3G19680, WIH3, PnsB1, AT1G54600, RALFL12, CYP76G1, CLE43, AT4G09987, AT1G27480, AT1G78940, AT3G57460, AT1G54035, AT4G27400, AT2G01990,
AT5G48680, AT3G25550, AT2G11950, SAMBA, AT5G44570, BR6OX1, AT5G38900, AT3G02670, AT4G20840, NIT3, ATDUF1, MENG, UBP1B, AT3G53065, CKB4, CYP71B6, AT1G52090, AT1G34160, AT1G34315, DND1, AT5G34861, AGO3, AT5G54910, UGT84A4, AT5G34857,
SIP4, GSTU23, AT1G43030, AT2G06140, AT3G51410, BIR6, AT1G64380, AT3G06210, CAT9, AT4G17150, CIPK23, AT5G17120, NAC6, AT2G24250, AT2G31540, AT5G27043, PP2CG1, ABCA5, GSTU14, AT5G14160, AT2G25605, AT4G13600, LBD7, AT5G14140, AT1G75530,
AT2G23390, AT5G27010, AT3G18950, AT5G37710, AT2G01680, AT3G49270, AT2G01920, BCS1, MOS4, AT1G11520, AT3G31370, PRXCB, AT1G66460, AT5G35375, CSY1, AT2G07635, AT5G06930, AT1G32930, AT2G14880, AT4G22090, AT1G05577, ABCB17, AT4G19360, RAV1, ATSYTF,
PAE2, AT2G18630, CIP4, AT5G66820, 4CL5, AT2G14692, AT1G35420, SIG4, AT5G24080, AT4G29548, STO, AT4G24780, PDC3, AT3G50651, AT5G26760, AT5G43770, AT2G39020, AT1G26140, AT5G22470, SP1L5, AT5G53490, AT3G52490, WRKY75, CYP714A2, AT5G27020,
PAF2, AT5G24000, AT2G18860, TRM14, ATU2AF65A, LOX3, PIF4, AT3G11773, AT5G34868, AT2G26695, AT2G19220, AT5G09560, AT1G65710, AT3G31365, ABCI9, CYP711A1, AT1G61640, AT3G45500, AT1G09060, AT5G07850, AT1G35350, ATA1, CYP705A1, AT4G23960, OBP3,
G3Pp4, AT5G66670, AT3G18310, RPK1, AT1G53180, AT2G20170, AT5G25754, GLR2.8, AT5G38210, AT2G38920, AT3G27230, AT5G38270, MYB64, AT1G52100, AT5G41030, AT1G76460, XTH3, GLR2.9, DOF1, AT3G19330, AT1G68850, AT1G53366, CYP76C4, AT1G49260, AT4G13265,
RABG1, PUM19, AT5G48570, AT2G21640, AT1G65160, AT4G08360, ATBETAFRUCT4, PG2, AT1G67900, AT1G36110, AT2G35615, AT3G46890, AT2G15420, AT5G23989, AT4G15420, ABCE3, CYP79C1, AT2G36290, ACS2, AT3G43436, AT1G32975, ARAD2, AT4G03290, AT2G43230, AT1G04360,
AT5G25585, AT5G42740, AT5G61620, AT3G50300, AT3G13010, AT4G39140, BSL1, PUM11, AT5G19050, ATMPK8, AT5G28470, AT4G10010, AT1G32970, AT4G39360, AT3G63233, AT2G24160, TBL15, KCS12, AT5G36190, AT2G21720, IPT7, UMAMIT35, AGO5, scpl30, AT2G36690,
UF3GT, AT4G16444, CSLD1, CRD1, AT1G03740, PTAC13, AT3G04470, AT5G65240, AT4G33820, HDG7, AT1G77550, AT1G62680, LOG4, AT1G64020, CKS1, ABCC4, AT1G74220, AT4G24160, PAO1, CYP705A25, AT1G53635, AT5G18180, AT1G29500, AT5G15265, UMAMIT14,
AT1G29380, AT5G28620, AT3G63320, AT3G01311, AT2G32360, AT1G23205, AT3G05741, AT1G29120, AT4G04730, UGT71C2, AT2G22930, AT5G29024, AT3G56280, EXO70H3, AT1G76780, SQE3, AT1G65140, RLP31, BAG1, AT5G05140, AT5G27510, AT1G32172, TPPC, ACL, HIR2,
RLK, AT5G26010, ORP1A, NCS1, AT4G21640, AT2G38365, MYB30, DAA1, CASP5, PAP1, AT3G07195, AT1G26390, AT4G09965, RWA1, FKBP13, AT3G19410, AT2G28580, AT5G67460, HYR1, AT5G65600, AT1G30282, BBX10, AT4G26350, AT4G33290, AT3G49070,
MEE20, AT5G42680, PDLP7, AT1G72500, AT3G03880, AT4G32020, FAR5, AOX1B, AT3G56520, AT3G43829, AT3G29779, AT5G24790, AT1G12960, AT1G55880, SESA2, AT5G15480, AT4G12423, scpl47, AT3G15940, AT3G28780, AT4G12690, GPAT4, AT2G22460, PPT2, UGT84A3,
AT5G14980, ARR6, AT5G54820, AT5G45085, AT3G61280, AT3G42622, DFC, AT1G70250, AT1G26410, AT2G03950, AT1G29520, smB, AT3G60710, AT2G33180, AT1G63310, AT5G65130, FUT11, VEL1, AFH14, AT2G05500, AT4G08670, AT2G20380, TBL22, AT3G27210, AT2G41415,
AT2G16990, AT3G01400, AT1G43900, AT2G10589, SAUR28, ABCB12, AT1G61760, AT5G43420, AT3G46480, MYB55, AT4G10290, AT3G42713, AT5G61110, AT2G33160, AT3G48540, AT4G21700, EXPA14, AT1G23149, AT4G07950, AT4G04972, AT4G07803, AT1G72690, AT1G78640, AT3G30840, CYSA,
TPR13, AT1G75770, AT1G66852, AT3G15115, CYP705A2, AGO7, NRAMP6, AT3G43358, AT3G22945, AT1G23790, AT3G31023, AT5G66052, AT3G13800, AT1G21920, AT1G47680, AT3G43430, AT5G61360, PGP10, AT2G17845, AT3G52350, AT1G33250, AT3G60510, AT1G45760, Erv1, BGAL8,
AT4G13968, AT3G45050, AT5G11660, SK13, AT2G14800, AT3G50370, CYP706A6, AT4G19633, AT1G80280, AT3G47610, AT2G14440, AT3G61750, AT2G03330, AT3G21210, AT3G10350, AT4G36945, EXPA15, AT4G01230, MSL9, AT1G14315, AT1G30080, PSBO2, AT1G66710, STH, QRT2,
AT1G27930, AT5G13181, AT1G31790, mtACP2, GDH2, AT4G08596, AT3G28040, AT1G75730, CYP78A5, SHP1, ATBFRUCT1, AT2G31710, AT5G35460, AT2G26750, AT3G43930, AT4G16935, APR2, AT3G22410, RD2, CYP96A8, AT4G35670, AT3G49832, CML30, TT12, CYP83B1,
CSLG1, AT5G51930, AT5G44690, EXL6, AT2G07213, AT1G04670, AT1G43575, GH9B10, AT3G48840, AT5G14990, AT3G49300, AT1G60300, AT1G02650, AT3G29156, AT2G24060, AT2G32750, AT1G35333, ATAF2, AT1G11160, AT1G14650, AT2G37070, AT3G33154, AT1G58040, MIR173, AT5G60710,
AT5G44660, ETC1, AT4G03930, AT3G54130, AT1G11030, AT3G47030, MLO6, AT4G13100, AT4G23515, SVB, AT1G63530, CCL, AT3G42474, AT2G15045, AT4G21620, CRK41, AT3G13228, AT3G45935, YSL5, IAA9, GL3, AT1G67650, IKU2, AT5G37175, AT4G22900,
RTFL9, AT1G72350, AT3G54100, AT3G50755, MEB2, FRO5, AT4G08750, AT4G00780, Plsp2A, MPK20, AT2G12390, AT2G47890, MLP168, AT5G55420, AT4G39420, ALN, AT5G07090, AT2G19890, AT2G45685, QUL1, AT1G64107, AT2G14990, DMP7, AT3G13061, AT1G76600,
scpl23, BLH5, AT1G52085, AT3G01030, AT4G03830, AT5G46105, AT1G77885, SLAH2, AT4G33040, CHX6B, AT5G55410, MYB52, CXE18, AT4G21950, LTI78, AT5G49850, AT1G36320, AT2G17160, PBD2, chr31, AT5G57510, AT3G51760, GORK, AT1G23100, SCPL7,
RTFL16, AT5G09820, LBD10, NAC016, AT1G60330, TOPP5, AT2G39790, AT2G26440, AT2G16010, AT5G41250, AT1G53030, AT1G20740, AT4G24015, DSEL, AT5G66607, AT3G07310, AT1G01630, AT3G18280, PBF1, AT4G06474, AT3G06990, AT3G14250, AT5G53680, AT1G23240, GLP5,
AT5G07650, RAB7A, AT3G03790, AT1G30860, TFIIB, AT5G60700, AT1G20670, AT1G74870, CYP96A11, AT4G06557, AT1G61330, AT5G54630, AT1G69030, AT2G06840, AT1G47265, AT1G33930, ATM1, TS1, AT4G20362, AT1G79480, AT5G24370, AT5G28690, AT4G06510, MYB36, AT1G20735,
AT1G08340, AL3, AT5G44380, AT5G50230, TTN8, MLO14, CYP87A2, AT5G59070, AT3G58877, AT2G14661, AT4G02630, AT1G29140, AT5G34860, AT5G17190, AT2G05800, AT2G39860, TPPH, AT4G09143, CHX20, AT1G80810, AT4G06479, PGSIP4, AT5MAT, AT3G60410, AT1G42700,
AT3G43910, AGT, AT5G42830, AT3G25597, AT5G45480, PI4K GAMMA 4, ENA, AT1G28700, AT3G13610, AT4G07516, AT4G30030, VDAC1, DYT1, DAZ2, ROPGEF2, RXF12, AT5G60320, GSR2, AT3G50880, UXS5, AT2G32490, AT3G12775, AGP22, AT1G60460, AT1G52855,
PI4K GAMMA 1, GSTL2, XBAT33, AT5G47620, AT3G07000, AT2G28770, AT4G23740, EXO70D1, AT5G23160, SURF1, AT2G19060, AT1G09410, AT1G01830, AT3G19310, AT5G54000, AT4G35680, ANAC087, WRKY74, AT5G48800, AT1G13520, AT5G46490, ARV2, BZIP60, PAD3, CYP81D2,
AT4G01515, AT1G62981, OFP3, AT3G59860, AT3G30820, ATMIN7, STP2, AT4G22790, AT5G44540, GTR2, AT3G33193, AT1G74060, AT5G06278, AT1G28610, AT1G55550, PMAT1, AT2G40990, CP1, AT2G41330, TPS11, TAR2, ZPR1, DEAR2, AT2G02030, AT1G35570,
AT1G09680, AT1G09370, AT5G15390, AT4G13230, FAS4, AT3G24780, TPP2, AT5G38390, AT1G47389, AT1G23410, NAC024, AT1G06930, AT3G62270, CIA2, AT1G50040, AT2G44230, AT4G17990, AT3G50010, AT3G23620, AT3G03870, BGLU2, AT4G20080, AT2G33190, AT2G24140, AT2G40230,
AT4G15165, AAO2, CIPK21, AT5G11400, AT1G76050, AT5G19810, FLA21, SAUR15, AT2G40200, CYP71B28, AT2G35382, AT5G40680, XTH24, RSL1, AT1G65483, JRG21, AT2G03500, AGF1, AT1G33010, AT3G06280, GLTP1, GSTF14, SWEET10, AT5G23390, AT5G15080,
AT1G04470, AT3G25572, AT5G65100, AT5G67411, AT1G70950, AT2G27430, AT5G07600, BAG2, AGL41, AT1G21320, AT4G01640, AT1G06340, AT5G43535, AT1G43775, AT5G20440, AT1G43005, AT2G13590, AT1G50220, PAI2, AT5G49690, HB-7, AT4G14650, CLE16, AT1G63350, AT2G40270,
HDG11, AT1G75261, OPT6, LCR76, MAPKKK16, GSTU2, AT1G69860, AT1G62935, AAP2, AT5G41300, CAX5, VLN2, AT1G58070, AT2G46140, AT1G54280, GT13, CRK37, AT5G44960, AT5G40140, AT5G52780, AT1G50930, DOX1, FLS5, IQD26, BEE2,
NPH3, HA6, AT1G21950, BBX30, AT3G13130, CRF4, BGLU5, AT3G10820, AT5G66370, ASAT1, AT2G06660, 5PTase14, AT5G22560, AT1G43781, CYP81D5, AT1G34490, AT5G07260, AT2G43730, UCP2, AT4G17780, EMB2771, CHLM, AT1G77095, ARFB1A, AT2G17060,
PHT1;9, AT2G17050, cwINV6, AT5G32605, AT2G02400, AT2G46940, AT5G12880, NAC063, AT1G49470, BAN, AT4G32620, AT3G15350, ARI10, AT3G45760, CYP96A15, AT1G61600, AT1G77830, PTR5, AT1G66540, PAR1, AT4G29030, MEE57, AT3G59300, AT3G03930, KT1,
AGL53, AT3G59450, AT3G44326, RPI2, AT4G12060, AT5G61280, AT2G01870, AT2G31345, AT1G53290, APS4, GC4, AT3G06590, AT2G42370, AT1G54200, AT4G11950, AT1G16770, MYB79, AT2G45820, AT3G44262, AT5G29560, AT3G62336, AT1G10220, AT5G43745, SAUR23, AT5G54480,
AT3G10585, AT2G28200, AT2G24410, AT5G50115, AT4G25090, AT3G26990, AT5G02370, U1A, AT5G46780, AT4G13190, AT3G09250, PAP22, AT5G38240, AT5G46040, ATRX, DPB, PLL2, AT1G41840, NRT2.3, AT5G35690, PAL3, CYCD4;2, AT1G07050, AT4G35080, AT3G30705
